Transcription factor: HOXA10 (homeobox A10)
Species: Homo sapiens
Database: ChEA3 tissue library, osteoblast
Content: genes co-expressed with the factor in samples of this tissue

Co-expressed genes (300):
HOXA11, HOXA13, FAM20A, SOX13, AKR1C2, HOXD9, SVEP1, HOXA9, HAND2, HOXD11, KIZ, PTX3, HOXD10, MME, PPARG, GPX3, SRPX, RNASET2, EVA1C, ATP8B4, SLC66A1LP, AKR1C3, ANGPT1, HOXD3, RIN2,
KLF15, CILP, SCN1A, TPM3P8, ZBTB7A, CSF1, HSBP1L1, SBNO2, TSPAN4, MGST1, HOXD4, ANTXR2, HSPA2, COMP, SVIL, TMT1A, ARID3A, SLC26A6, FMO4, C15orf61, PPL, HLA-E, FOXO1, MITF, CACNB2,
FOXO3, URB1, PIK3R1, OBSL1, NR2F1, MXD4, STMN2, CAT, TIMP4, TMEM204, ROR2, IFITM2, CFD, CPM, LAMA2, POM121L3P, ANGPTL2, HS3ST4, SLC27A1, CST3, IL10RB, LPIN3, CEBPD, ZBTB16, PDXK,
SLPI, FMO2, MAOB, DENND10P1, GRIA1, HLX, AFF1, CDIPT, AK2P2, CCDC69, RP11-483K5.2, ACSS1, STK11, PODNL1, RP11-934B9.3, HOXD8, MMP7, PTGFR, SESN1, GNPTG, ORAI3, RASL10B, GJD3, RP11-368J22.2, FABP4,
RP11-810P12.1, B3GNT9, AC066615.1, C4B, DKK1, TGFBR2, STAT5A, ACVRL1, PNMA8B, ACVR1B, RGCC, CTD-3107M8.2, C1QTNF7, MAOA, EFEMP1, YPEL3, ABCC3, MAN2B1, ADCY4, GAA, AVIL, CABIN1, AOX1, SLC48A1, STIM1,
H6PD, SLC8B1, PAPLN, CROCCP2, ARAP1, STEAP2, ELOVL3, CCDC102A, LOC100421166, PRR29, FBLN1, FKBP5, ADM, PCOLCE, BTBD2, THRAP3P1, TCEA3, CHI3L1, OSBPL5, FTH1P3, LHX9, EDNRB, PISD, TPT1P5, ZHX3,
SLC44A1, AKR1C8, TCF4, KCNE3, TOB2, FTH1P21, IGF2BP2, ARHGAP6, RP11-255B23.1, SPIDR, SSH2, HIP1R, NYNRIN, DPT, ACSL1, BCRP1, TRIM8, SLC7A5P2, SERPINF1, SRGAP1, CLDN7, PDCD7, RPS7P8, GPR153, ABCA6,
ZNF497, SPATA20, CLEC14A, RXFP2, SUSD2, EEPD1, CDKN1C, RP11-235E17.2, TBC1D16, RIPK3, KLHL29, RPL5P22, CDH20, FTH1P23, ANGPTL7, TMEM129, HOXA3, ALDH1A2, CCL13, NR1H3, SCN8A, NABP1, CLEC3B, KB-1683C8.1, MIB2,
TBX19, TLE1, CCDC68, IL17RC, DYRK1B, GGT5, RARRES2P2, NRP2, FBLN5, CCDC170, PHF21A, CCND3P1, ACSS3, NCBP2L, TGFBR3, SYPL2, SSTR5, SDF4, TMEM240, SCARA5, HR, SLC16A5, SAFB2, XPC, CASP5,
FMO1, CYP4F27P, CIDEC, RP13-88F20.1, IMPA2, PDGFD, TSHR, BCL6, TMEM196, PRDM8, EXTL2P1, RP11-430A19.2, CTF1, AC226119.4, RP11-535I24.2, THBS4, H1-6, IGFBP6, ADRA2A, DEF6, IP6K3, IL1R1, RP11-12M9.3, CRTC1, AC234582.2,
RP11-18M17.1, ACKR1, SOX10, DRAM1, USF2, PLIN4, MMP13, EDA2R, POM121L1P, CADM3, CHST2, CEBPB, FAS, GCLC, OR7E87P, METTL21C, ALDH3B1, EEF1A1P12, CTXN3, CUL7, ST13P12, PHKG1, C1RL, NPHP3-ACAD11, ELL2,
UCN, TNRC18, MAP3K12, CTSC, YPEL4, KCNQ3, KANK2, VIT, OR10AB1P, DPP4, MRI1, HOXC11, WASH7P, PER1, IER5, CSRNP3, PLEKHH3, PRRT3, GDPD5, HOXD1, NBPF25P, SHOX, SCUBE2, POM121L9P, WEE1
